Gene set: MECP2 Regulates Neuronal Receptors And Channels R-HSA-9022699
Species: Homo sapiens
Database: Enrichr library Reactome 2022
Set type: genes taking part in a curated pathway
Resource: https://reactome.org/download-data

Genes (18):
CREB1 FKBP5 GPRIN1 GRIA2 GRIN2A GRIN2B HDAC1 HDAC2 MECP2 NOTCH1 OPRK1 OPRM1 PTPN1 PTPN4 RNMT SIN3A SLC2A3 TRPC3
